Gene list: double-stranded DNA binding (GO:0003690)
Species: Caenorhabditis elegans
Database: WormEnrichr library GO Molecular Function 2018
Set type: genes annotated to a Gene Ontology molecular function

Genes (41):
- baf-1 (Barrier-to-autointegration factor 1)
- C27F2.10 (PCI domain-containing protein 2 homolog)
- ceh-37 (Homeobox domain-containing protein;Homeobox protein ceh-37)
- ces-2 (Transcription factor ces-2)
- cku-70 (Ku domain-containing protein)
- cku-80 (ATP-dependent DNA helicase II subunit 2;Ku C-terminal domain-containing protein;Ku_PK_bind domain-containing protein)
- com-1 (DNA endonuclease activator Ctp1 C-terminal domain-containing protein)
- crn-5 (Exosome complex component RRP46 homolog)
- dxbp-1 (DNA/RNA-binding protein Kin17 WH-like domain-containing protein)
- elt-2 (Transcription factor elt-2)
- elt-4 (putative transcription factor elt-4)
- exo-1 (Exonuclease 1)
- F21D5.5 (uncharacterized protein)
- F35H10.5 (Centromere protein X)
- gen-1 (GEN1 Holliday junction resolvase homolog)
- gtf-2H4 (General transcription factor IIH subunit 4)
- him-14 (MutS protein homolog him-14)
- hlh-25 (Helix-loop-helix protein 25)
- hlh-27 (BHLH domain-containing protein)
- hsf-1 (Heat shock transcription factor hsf-1)
- lag-1 (Suppressor of hairless protein homolog)
- lin-14 (Protein lin-14)
- lin-22 (Helix-loop-helix protein lin-22)
- mau-2 (Maternal uncoordinated protein 2)
- mcm-10 (Protein MCM10 homolog)
- mre-11 (Double-strand break repair protein mre-11)
- msh-2 (DNA mismatch repair proteins mutS family domain-containing protein)
- msh-5 (MutS protein homolog 5)
- msh-6 (DNA mismatch repair protein)
- nlp-31 (QWGYGGY-amide)
- plp-1 (Transcriptional activator plp-1)
- plp-2 (DUF3467 domain-containing protein)
- R03H10.6 (Replication protein A OB domain-containing protein)
- rad-50 (DNA repair protein rad-50;Zinc-hook domain-containing protein)
- rad-51 (DNA repair protein RAD51 homolog)
- rha-1 (ATP-dependent RNA helicase A;RNA helicase)
- rpa-2 (Replication protein A C-terminal domain-containing protein)
- tdp-1 (Tar DNA-binding protein homolog 1)
- tdpo-1 (Tyrosyl-DNA phosphodiesterase 1;UBC core domain-containing protein;putative tyrosyl-DNA phosphodiesterase)
- xpg-1 (XPG (Xeroderma Pigmentosum group G) DNA repair gene homolog)
- Y43C5A.3 (FIP (Fungus-Induced Protein) Related)
